Organism: Homo sapiens
Source: Enrichr library Rummagene signatures
Set type: gene sets mined from supplementary tables of open-access papers
Resource: https://rummagene.com/

Labelled up (23):
- ABAT (4-aminobutyrate aminotransferase)
- BACE1 (beta-secretase 1)
- BCL10 (BCL10 immune signaling adaptor)
- CUL1 (cullin 1)
- GART (phosphoribosylglycinamide formyltransferase, phosphoribosylglycinamide synthetase, phosphoribosylaminoimidazole synthetase)
- GOSR1 (golgi SNAP receptor complex member 1)
- GUCA1A (guanylate cyclase activator 1A)
- GUCA1ANB-GUCA1A (GUCA1ANB-GUCA1A readthrough)
- IAPP (islet amyloid polypeptide)
- P2RY6 (pyrimidinergic receptor P2Y6)
- PDCD1LG2 (programmed cell death 1 ligand 2)
- PMM2 (phosphomannomutase 2)
- PRKCA (protein kinase C alpha)
- PSPH (phosphoserine phosphatase)
- TBXAS1 (thromboxane A synthase 1)
- TNFRSF10A (TNF receptor superfamily member 10a)
- TNFRSF10B (TNF receptor superfamily member 10b)
- TNFRSF10C (TNF receptor superfamily member 10c)
- TNFRSF10D (TNF receptor superfamily member 10d)
- TRAF3 (TNF receptor associated factor 3)
- UGCG (UDP-glucose ceramide glucosyltransferase)
- UMPS (uridine monophosphate synthetase)
- WNT5B (Wnt family member 5B)

Gene set: PMC5389891-npjsba201615-s4.xls-KEGG 30Min Up Kenp up-Genes
Study: PMC5389891
